Organism: Homo sapiens
Source: miEAA, NPInter mature

microRNAs (15):
hsa-miR-146a-3p, hsa-miR-146b-3p, hsa-miR-29a-3p, hsa-miR-29b-2-5p, hsa-miR-29c-3p, hsa-miR-329-3p, hsa-miR-34c-3p, hsa-miR-362-5p, hsa-miR-377-3p, hsa-miR-516b-3p, hsa-miR-551b-3p, hsa-miR-583, hsa-miR-762, hsa-miR-875-3p, hsa-miR-938

microRNA set: NKIRAS2
